Organism: Xenopus laevis
Source: Gene Ontology annotations
Aspect: molecular function
Evidence codes: IEA electronic annotation

Genes annotated directly: enables, IEA (5):
- enosf1.S (enolase superfamily member 1 S homeolog)
- l3hypdh.L (L-3-hydroxyproline dehydratase (trans-) L homeolog)
- naxd.L (NAD(P)HX dehydratase L homeolog)
- naxd.S (NAD(P)HX dehydratase S homeolog)
- tgds.S (TDP-glucose 4,6-dehydratase S homeolog)

Further genes annotated to more specific terms (54):
tbxas1.L, ca5a.L, hadha.L, hadha.S, ca6.L, ptgis.L, ca8.S, ca7.S, cbs.S, ca8.L, ca2.L, uroc1.L, aco1.L, ca7.L, hacd2.S, aco2.L, cbs.L, hacd4.L, alad.S, pcbd1.L, hacd1.L, hacd1.S, gmds.S, eno1.S, auh.S,
hacd3.L, ca12.L, dglucy.L, apip.L, ca1.L, aco2.S, pcbd2.L, eno3.L, apip.S, ca4.S, alad.L, ca14.S, fasn.L, gmds.L, uros.L, uros.S, echs1.L, ca13.L, pcbd1.S, eno4.L, eno1.L, ca4.2.L, ca3.L, XB5797209.L, hacd3.S,
hsd17b4.L, ca2.S, XB5797209.S, ehhadh.S

GO term: hydro-lyase activity
Catalysis of the cleavage of a carbon-oxygen bond by elimination of water.
Identifier: GO:0016836
Parent terms: is a carbon-oxygen lyase activity
Child terms with annotated genes: aconitate hydratase activity (3); carbonate dehydratase activity (17); cystathionine beta-synthase activity (2); enoyl-CoA hydratase activity (12); methylglutaconyl-CoA hydratase activity (1); phosphopyruvate hydratase activity (4); porphobilinogen synthase activity (2); uroporphyrinogen-III synthase activity (2); 4-alpha-hydroxytetrahydrobiopterin dehydratase activity (3); GDP-mannose 4,6-dehydratase activity (2); dTDP-glucose 4,6-dehydratase activity (1); urocanate hydratase activity (1); cyanamide hydratase activity (1); (3R)-hydroxyacyl-[acyl-carrier-protein] dehydratase activity (1); methylthioribulose 1-phosphate dehydratase activity (2); ATP-dependent NAD(P)H-hydrate dehydratase activity (2); D-glutamate cyclase activity (1); L-fuconate dehydratase activity (1); trans-L-3-hydroxyproline dehydratase activity (1); hydroperoxy icosatetraenoate dehydratase activity (2)
